Organism: Homo sapiens
Source: LncTarD

Positively regulated targets (1):
- RAB10 (RAB10, member RAS oncogene family): Malignant glioma, ceRNA(miR-574-5p), cell proliferation(+); PMID 31812014

Regulator (lncRNA or gene): PSMB8-AS1 (PSMB8 antisense RNA 1)
